Organism: Mus musculus
Source: Enrichr library MGI Mammalian Phenotype 2017
Set type: genes associated with a phenotype

Genes (19):
- Cdk5rap2 (CDK5 regulatory subunit associated protein 2)
- Cend1 (cell cycle exit and neuronal differentiation 1)
- Cntf (ciliary neurotrophic factor)
- Dagla (diacylglycerol lipase, alpha)
- Daglb (diacylglycerol lipase, beta)
- Foxc1 (forkhead box C1)
- HLA-DQB1
- Hspa5 (heat shock protein family A (Hsp70) member 5)
- Kdm2a (lysine (K)-specific demethylase 2A)
- Magoh (mago homolog, exon junction complex core component)
- Ncam2 (neural cell adhesion molecule 2)
- Prlr (prolactin receptor)
- Prnp (prion protein)
- Pura (purine rich element binding protein A)
- Rag1 (recombination activating 1)
- Slc18a1 (solute carrier family 18 (vesicular monoamine), member 1)
- Slc6a8 (solute carrier family 6 (neurotransmitter transporter, creatine), member 8)
- Tcra (T cell receptor alpha chain)
- Tnfrsf1a (tumor necrosis factor receptor superfamily, member 1a)

Gene list: MP:0009967 abnormal neuron proliferation
